# PMC11876530-3214633.f4.pdf-117-ZNF568_ZNF568

Organism: Homo sapiens
Source: Harmonizome dataset Rummagene Transcription Factor Associations 2026
Set type: transcription factor
Association: gene-transcription factor associations from automated text-mining of biomedical literature
Measurement: association by text-mining

Genes (45):
ETHE1, TSLIG3C, AXL, AKT2, SNRPA, SIRT2, PAK4, RINL, PLD3, ZNF383, ZNF569, ECH1, XRCC1, PSG1, HNRNPL, ACTN4, HNRNPUL1, RPS19, ZNF420, YIF1B, KCNK6, IRGQ, SERTAD1, CATSPERG, LTBP4,
CNFN, POU2F2, PSMC4, MED29, PSG3, FBL, SUPT5H, RPS16, PRX, ZNF607, CEACAM1, ZNF428, PSG2, CIC, SAMD4B, TIMM50, PAF1, MEGF8, PSG5, ZNF573

Study: PMC11876530
